Organism: Xenopus tropicalis
Source: Alliance of Genome Resources disease annotations
Evidence codes: IEA electronic annotation

Associated genes (1):
- chsy1 (chondroitin sulfate synthase 1): implicated via orthology, IEA based on CHSY1 (Hsa)

Disease: temtamy preaxial brachydactyly syndrome
A syndrome that is characterized by brachydactyly, hyperphalangism of digits, facial dysmorphism, dental anomalies, sensorineural hearing loss, delayed motor and mental development, and growth retardation and has material basis in homozygous mutation in the CHSY1 gene.
Identifier: DOID:0050814
Synonyms: CHSY1-RELATED CONDITION; Preaxial brachydactyly syndrome, Temtamy type; TPBS
Parent terms: is a brachydactyly; is a autosomal recessive disease; is a intellectual disability; is a syndrome; is a Mouth Abnormalities; is a Deafness; is a Tooth Abnormalities
